Organism: Escherichia coli K-12
Source: Gene Ontology annotations
Aspect: molecular function
Evidence codes: IBA biological aspect of ancestor

Genes annotated directly (1):
- infA (translation initiation factor IF-1): enables, IBA

GO term: protein-RNA adaptor activity
The binding activity of a protein that brings together another protein and an RNA, permitting those molecules to function in a coordinated way.
Identifier: GO:0140517
Parent terms: is a protein-macromolecule adaptor activity
